Organism: Homo sapiens
Source: Gene Ontology annotations
Aspect: biological process
Evidence codes: IEA electronic annotation

Genes annotated directly (1):
- PLEC (plectin): involved in, IEA

Further genes annotated to more specific terms (3):
- IQGAP1 (IQ motif containing GTPase activating protein 1)
- IQGAP2 (IQ motif containing GTPase activating protein 2)
- IQGAP3 (IQ motif containing GTPase activating protein 3)

GO term: actomyosin contractile ring assembly actin filament organization
An actin filament organization process that contributes to actomyosin contractile ring assembly during cytokinesis.
Identifier: GO:2000689
Synonyms: actin filament organisation of contractile ring assembly; actin filament organisation of cytokinesis, actomyosin contractile ring assembly; actin filament organization involved in cytokinetic actomyosin contractile ring assembly; actin filament organization of contractile ring assembly; actin filament organization of cytokinesis, actomyosin contractile ring assembly
Parent terms: is a actin filament organization; is a cell cycle process; part of actomyosin contractile ring assembly
Child terms with annotated genes: mitotic actomyosin contractile ring assembly actin filament organization (3)
